Organism: Xenopus laevis
Source: Gene Ontology annotations
Aspect: molecular function
Evidence codes: IEA electronic annotation

Genes annotated directly (2):
- oprl1.L (opiate receptor-like 1 L homeolog): enables, IEA
- oprl1.S (opiate receptor-like 1 S homeolog): enables, IEA

GO term: nociceptin receptor activity
Combining with the peptide nociceptin, and transmitting the signal across the membrane by activating an associated G-protein.
Identifier: GO:0001626
Synonyms: nociceptin/orphanin-FQ receptor activity; OFQ receptor activity; ORPH receptor; orphanin-FQ receptor activity
Parent terms: is a G protein-coupled opioid receptor activity; is a G protein-coupled peptide receptor activity
